Organism: Homo sapiens
Source: miEAA, miRTarBase mature

microRNAs (92):
hsa-miR-367-3p hsa-miR-4696 hsa-miR-215-5p hsa-miR-4747-5p hsa-miR-548av-3p hsa-miR-186-5p hsa-miR-4425 hsa-miR-424-5p hsa-miR-3926 hsa-miR-5196-5p hsa-miR-1228-3p hsa-miR-641 hsa-miR-5197-3p hsa-miR-15a-5p hsa-miR-6895-5p hsa-miR-92b-3p hsa-miR-3190-5p hsa-miR-661 hsa-miR-7-5p hsa-miR-92a-3p hsa-miR-3675-3p hsa-miR-548u hsa-miR-6849-3p hsa-miR-892a hsa-miR-4255
hsa-miR-30b-5p hsa-miR-766-3p hsa-miR-30d-5p hsa-miR-4432 hsa-miR-3121-3p hsa-miR-6828-5p hsa-miR-7703 hsa-miR-6124 hsa-miR-34a-5p hsa-miR-939-3p hsa-miR-503-5p hsa-miR-4524a-5p hsa-miR-3147 hsa-miR-32-3p hsa-miR-508-5p hsa-miR-203a-3p hsa-miR-30e-5p hsa-miR-6729-5p hsa-miR-6720-5p hsa-miR-646 hsa-miR-4524b-5p hsa-miR-128-3p hsa-miR-4793-3p hsa-miR-5684 hsa-miR-1-3p
hsa-miR-195-5p hsa-miR-30a-5p hsa-miR-2054 hsa-miR-4649-5p hsa-miR-450a-1-3p hsa-miR-192-5p hsa-miR-6073 hsa-miR-548g-3p hsa-miR-15b-5p hsa-miR-25-3p hsa-miR-6838-5p hsa-miR-6512-3p hsa-miR-7852-3p hsa-miR-7160-3p hsa-miR-4486 hsa-miR-451b hsa-miR-922 hsa-miR-363-3p hsa-miR-32-5p hsa-miR-374c-5p hsa-miR-4512 hsa-miR-4496 hsa-miR-6771-3p hsa-miR-633 hsa-miR-2053
hsa-miR-4325 hsa-miR-30c-5p hsa-miR-497-5p hsa-miR-7161-5p hsa-miR-520f-5p hsa-miR-6862-5p hsa-miR-4282 hsa-miR-142-3p hsa-miR-1296-5p hsa-miR-6501-3p hsa-miR-3945 hsa-miR-655-3p hsa-miR-16-5p hsa-miR-4253 hsa-miR-103a-3p hsa-miR-548s hsa-miR-3617-5p

microRNA set: KIF5B
